atrioventricular node cell development
Rattus norvegicus, Gene Ontology annotations

The process whose specific outcome is the progression of an atrioventricular (AV) node cell over time, from its formation to the mature state.

Identifier: GO:0060928
Synonyms: AV node cell development
Parent terms: is a cardiac pacemaker cell development; part of atrioventricular node cell differentiation
Aspect: biological process
Evidence codes: IEA electronic annotation; ISO sequence orthology

Genes annotated directly (4):
- Bmpr1a (bone morphogenetic protein receptor type 1A): involved in, IEA; ISO
- Maml1 (mastermind-like transcriptional coactivator 1): involved in, IEA; ISO
- Nkx2-5 (NK2 homeobox 5): acts upstream of or within, ISO
- Tbx5 (T-box transcription factor 5): involved in, ISO
